theophylline
Rattus norvegicus, DrugCentral

Targets (4):
- Adora2b (adenosine A2B receptor): pKi 5.88; gpcr
- Adora2a (adenosine A2a receptor): pKi 5.17; gpcr
- Adora3 (adenosine A3 receptor): pKi 4.07; gpcr
- Adora1 (adenosine A1 receptor): pKi 6.15; gpcr
